L2 arrest
Caenorhabditis elegans, WormBase phenotype annotations

The developmental program of the animals does not continue past the second larval stage (L2).

Identifier: WBPhenotype:0000082
Parent terms: is a early larval arrest; is a L2 larval development variant; is a mid larval arrest

Genes whose perturbation gives this phenotype (27):
- acn-1 (Inactive angiotensin-converting enzyme-related protein): (RNAi) WBPaper00006295
- ceh-6 (Homeobox protein ceh-6): (allele) WBPaper00030881; (RNAi) WBPaper00030881
- cel-1 (mRNA guanylyltransferase): (RNAi) WBPaper00027681
- cid-1 (4Fe-4S ferredoxin-type domain-containing protein): (allele) WBPaper00039858
- cki-1 (Cyclin-dependent kinase inhibitor 1): (RNAi) WBPaper00028868
- cul-4 (Cullin-4): (RNAi) WBPaper00005912
- ddb-1 (DNA damage-binding protein 1): (allele) WB:WBVar00250734; (RNAi) WBPaper00028868
- emb-1 (Anaphase-promoting complex subunit emb-1): (allele) WBPaper00039858
- eri-1 (3'-5' exonuclease eri-1): (RNAi) WBPaper00030881
- ire-1 (Serine/threonine-protein kinase;non-specific serine/threonine protein kinase): (RNAi) WBPaper00005044
- kin-3 (Casein kinase II subunit alpha): (RNAi) WBPaper00032251
- let-398: (allele) WB:WBVar00146502
- let-52: (allele) WB:WBVar00242270
- let-60 (Ras protein let-60): (allele) WB:WBVar00242269
- let-653 (Protein let-653): (allele) WB:WBVar00242273
- let-661: (allele) WB:WBVar00242259
- let-765 (Protein strawberry notch homolog): (allele) WB:WBVar00242339
- let-767 (Very-long-chain 3-oxooacyl-coA reductase let-767): (RNAi) WBPaper00031125
- let-92 (Serine/threonine-protein phosphatase 2A catalytic subunit): (allele) WB:WBVar00242233; (allele) WB:WBVar00242260
- mdt-17 (Mediator of RNA polymerase II transcription subunit 17): (RNAi) WBPaper00042082
- mtm-1 (Phosphatidylinositol-3,5-bisphosphate 3-phosphatase mtm-1): (allele) WBPaper00038317
- pan-1 (P-granule-associated novel protein 1): (RNAi) WBPaper00030943
- pek-1 (Eukaryotic translation initiation factor 2-alpha kinase pek-1): (RNAi) WBPaper00005044
- sma-8: (allele) WBPaper00000914
- vha-5 (V-type proton ATPase 116 kDa subunit a 2): (RNAi) WBPaper00004842
- xbp-1 (X-box-binding protein 1): (RNAi) WBPaper00005044
- xrn-2 (5'-3' exoribonuclease 2 homolog): (allele) WBPaper00044731
